synaptic vesicle
Gallus gallus, Gene Ontology annotations

A secretory organelle, typically 50 nm in diameter, of presynaptic nerve terminals; accumulates in high concentrations of neurotransmitters and secretes these into the synaptic cleft by fusion with the 'active zone' of the presynaptic plasma membrane.

Identifier: GO:0008021
Parent terms: is a exocytic vesicle; part of presynapse
Child terms with annotated genes: synaptic vesicle membrane (68)
Aspect: cellular component
Evidence codes: IBA biological aspect of ancestor; IDA direct assay; IEA electronic annotation; ISS sequence or structural similarity

Genes annotated directly (4):
- AMPH (amphiphysin): is active in, IBA | located in, IDA PMID:9813098
- GRIN2B (glutamate ionotropic receptor NMDA type subunit 2B): located in, ISS
- KIRREL3 (kirre like nephrin family adhesion molecule 3): part of, IEA
- TMEM230 (transmembrane protein 230): is active in, IBA | located in, ISS; IEA

Genes annotated directly: is active in, IBA (17):
- AP2M1 (adaptor related protein complex 2 mu 1 subunit)
- BDNF (brain derived neurotrophic factor)
- BIN1 (bridging integrator 1)
- DMXL2 (Dmx like 2)
- NGF (nerve growth factor)
- PICALM (phosphatidylinositol binding clathrin assembly protein)
- PICALML (phosphatidylinositol binding clathrin assembly protein like)
- PICK1 (protein interacting with PRKCA 1)
- SEPTIN2L (septin 2 like)
- SEPTIN4 (septin 4)
- SLC6A17 (solute carrier family 6 member 17)
- SNAP91 (synaptosome associated protein 91)
- STON1 (stonin 1)
- SYNGR1 (synaptogyrin 1)
- SYT7 (synaptotagmin VII)
- TPRG1L (tumor protein p63 regulated 1-like)
- TSNARE1 (t-SNARE domain containing 1)

Genes annotated directly: located in, IEA (28):
A0A8V0X654, CADM1, COPS5, DISC1, DNAJC5, GIPC1, LAMP1, LRRK2, NCSTN, PPT1, ROGDI, SEPTIN6, SLC17A8, SLC30A3, SLC40A1, SNAP25, STX1A, SV2A, SV2B, SV2C, SYN2, SYN3, SYP, SYPL1, SYPL2,
TOR1A, TRAPPC4, TRIM9

Genes annotated directly: is active in, IEA (5):
PARK7, UBE3A, BLOC1S6, LAMP5, AP1B1

Genes annotated directly: is active in, IBA | located in, IEA (5):
- COPS4 (COP9 signalosome subunit 4)
- RAB3A (RAB3A, member RAS oncogene family)
- RAB3C (RAB3C, member RAS oncogene family)
- STON2 (stonin 2)
- SYNGR2 (synaptogyrin 2)

Further genes annotated to more specific terms (54):
- ATP6V0A1 (ATPase H+ transporting V0 subunit a1)
- ATP6V1B2 (ATPase H+ transporting V1 subunit B2)
- CPLX3 (complexin 3)
- TAFA4 (TAFA chemokine like family member 4)
- RAB26 (RAB26, member RAS oncogene family)
- ATP6AP2 (ATPase H+ transporting accessory protein 2)
- SYT1 (synaptotagmin 1)
- SLC35G2 (solute carrier family 35 member G2)
- RAC1 (ras-related C3 botulinum toxin substrate 1 (rho family, small GTP binding protein Rac1))
- SLC35D3 (solute carrier family 35 member D3)
- UNC13A (unc-13 homolog A)
- ICA1 (islet cell autoantigen 1)
- ATM (ATM serine/threonine kinase)
- SYT2 (synaptotagmin 2)
- SLC17A5 (solute carrier family 17 member 5)
- ARPC2 (actin related protein 2/3 complex subunit 2)
- CLTA (clathrin light chain A)
- SYT9 (synaptotagmin IX)
- A0A8V0Y343
- OTOF (otoferlin)
- SYT13 (synaptotagmin 13)
- PTPRD (protein tyrosine phosphatase, receptor type D)
- SLC18B1 (solute carrier family 18 member B1)
- SYT12 (synaptotagmin 12)
- SLC35F1 (solute carrier family 35 member F1)
- DNM1L (dynamin 1 like)
- BORCS5 (BLOC-1 related complex subunit 5)
- SYT8 (synaptotagmin 8)
- RPH3A (rabphilin 3A)
- PHAF1 (phagosome assembly factor 1)
- A0A8V0ZNI0
- DTNBP1 (dystrobrevin binding protein 1)
- SCAMP5 (secretory carrier membrane protein 4)
- TMEM163 (transmembrane protein 163)
- PTPRS (protein tyrosine phosphatase, receptor type S)
- LOC107049953 (semaphorin-4C-like)
- CLTB (clathrin light chain B)
- SLC5A7 (solute carrier family 5 member 7)
- SLC32A1 (solute carrier family 32 member 1)
- ANP32E (acidic nuclear phosphoprotein 32 family member E)
- MCTP1 (multiple C2 and transmembrane domain containing 1)
- ATP6V1G1 (ATPase H+ transporting V1 subunit G1)
- DLG2 (discs large MAGUK scaffold protein 2)
- LOC415414 (unc-13-like)
- MCTP2 (multiple C2 and transmembrane domain containing 2)
- A0A8V0Z2H4
- STX10 (syntaxin 10)
- PHF24 (PHD finger protein 24)
- BCL2L1 (BCL2 like 1)
- A0A8V1AB59
- ATP6V1G3 (ATPase H+ transporting V1 subunit G3)
- SVOP (SV2 related protein)
- SLC18A2 (solute carrier family 18 member A2)
- ATP6V0C (ATPase H+ transporting V0 subunit c)
